sperm-egg recognition (GO:0035036)
Homo sapiens, miEAA, GO Annotations indirect mature

microRNAs (84):
hsa-miR-30c-1-3p, hsa-miR-4447, hsa-miR-30c-2-3p, hsa-miR-7974, hsa-miR-3167, hsa-miR-5688, hsa-miR-1207-5p, hsa-miR-147b-3p, hsa-miR-6847-5p, hsa-miR-5008-5p, hsa-miR-4763-3p, hsa-miR-3689a-3p, hsa-miR-873-5p, hsa-miR-6796-5p, hsa-miR-4460, hsa-miR-6827-5p, hsa-miR-185-3p, hsa-miR-3688-5p, hsa-miR-6779-5p, hsa-miR-4272, hsa-miR-3677-5p, hsa-miR-326, hsa-miR-3689b-3p, hsa-miR-134-3p, hsa-miR-4687-3p,
hsa-miR-4796-3p, hsa-miR-3914, hsa-miR-4632-5p, hsa-miR-375-3p, hsa-miR-642a-3p, hsa-miR-887-5p, hsa-miR-7843-5p, hsa-miR-4489, hsa-miR-4643, hsa-miR-4470, hsa-miR-3689c, hsa-miR-181a-5p, hsa-miR-520g-3p, hsa-miR-6879-5p, hsa-miR-6742-5p, hsa-miR-335-5p, hsa-miR-6726-5p, hsa-miR-6165, hsa-miR-298, hsa-miR-4282, hsa-miR-491-5p, hsa-miR-29b-1-5p, hsa-miR-6081, hsa-miR-1273h-5p, hsa-miR-26b-5p,
hsa-miR-1231, hsa-miR-3973, hsa-miR-6788-5p, hsa-miR-3180-5p, hsa-miR-30b-3p, hsa-miR-5591-5p, hsa-miR-520h, hsa-miR-6735-5p, hsa-miR-4656, hsa-miR-920, hsa-miR-4746-3p, hsa-miR-4472, hsa-miR-4283, hsa-miR-4727-3p, hsa-miR-642b-3p, hsa-miR-7153-3p, hsa-miR-3151-5p, hsa-miR-4259, hsa-miR-495-3p, hsa-miR-876-5p, hsa-miR-1-3p, hsa-miR-8084, hsa-miR-6780a-5p, hsa-miR-4425, hsa-miR-591,
hsa-miR-4715-5p, hsa-miR-4300, hsa-miR-299-5p, hsa-miR-4747-3p, hsa-miR-4257, hsa-miR-3613-3p, hsa-miR-4436b-3p, hsa-miR-6090, hsa-miR-6721-5p
